# DNA replication, synthesis of primer

Organism: Escherichia coli K-12
Source: Gene Ontology annotations
Aspect: biological process
Evidence codes: IBA biological aspect of ancestor; IDA direct assay; IEA electronic annotation; IMP mutant phenotype; NAS non-traceable author statement

The synthesis of a short nucleotide polymer using one strand of unwound DNA as a template. The product is usually a RNA molecule between 4-15 nucleotides long that provides a free 3'-OH that can be extended by DNA-directed DNA polymerases. In certain conditions, for example in response to DNA damage, some primases synthesize a DNA primer.

Genes annotated directly (8):
- dnaB (replicative DNA helicase): involved in, IDA PMID:14557266; NAS PMID:15749022; NAS PMID:29202195
- dnaC (DNA replication protein DnaC): involved in, NAS PMID:15749022; NAS PMID:29202195
- dnaG (DNA primase): acts upstream of or within, IDA PMID:340457 | involved in, IDA PMID:14557266; NAS PMID:15749022; IMP PMID:16672615; NAS PMID:29202195; 2 more
- dnaT (primosomal protein DnaT): involved in, NAS PMID:29202195
- priA (primosomal protein N'): involved in, NAS PMID:29202195
- priB (primosomal replication protein N): involved in, NAS PMID:29202195
- priC (primosomal replication protein N''): involved in, NAS PMID:15749022; NAS PMID:29202195
- rep (ATP-dependent DNA helicase Rep): involved in, NAS PMID:15749022

Complexes and other annotated entities (4):
- DnaB-DnaG primase-helicase complex: involved in, IDA PMID:14557266
- Replication restart primosome complex, priAB variant: involved in, NAS PMID:29202195
- Replication restart primosome complex, priAC variant: involved in, NAS PMID:29202195
- Replication restart primosome complex, priC-rep variant: involved in, NAS PMID:15749022

Identifier: GO:0006269
Parent terms: is a RNA biosynthetic process; part of DNA-templated DNA replication
